Life stage: 345 min post first-cleavage Ce
Species: Caenorhabditis elegans
Database: WormBase development annotations
Description: The time period encompassing the 345th minute post first cleavage at 20 Centigrade with respect to Sulston's lineage tree.
Identifier: WBls:0000456
Parent terms: is a occurrent; is a C. elegans life stage occurring during enclosing embryo; part of enclosing embryo Ce

Genes expressed at this stage: WBPaper00040986 (57):
nhr-49 ceh-21 dhhc-10 attf-4 cdc-5L glp-1 rbm-26 nfyb-1 cep-1 alr-1 rad-54.L2 ama-1 nhr-25 tps-2 lin-39 nhr-23 fkh-4 cnd-1 ceh-16 tbx-8 R144.3 sup-37 saeg-2 myrf-2 F21D5.9
pal-1 mnm-2 egl-5 pha-4 nhr-68 egl-27 dsl-1 elt-1 eor-1 pgp-3 swsn-7 C25D7.10 ttx-3 ceh-6 sdz-28 lin-26 nhr-171 lin-32 moe-3 unc-130 ges-1 nhr-69 madf-10 lsy-27 C50F7.5
ceh-43 mab-5 die-1 elt-6 ceh-41 zip-8 gadr-1
